# ZNF385A (zinc finger protein 385A)

Organism: Homo sapiens
Source: ChEA3 tissue library, ovary
Content: genes co-expressed with the factor in samples of this tissue

Co-expressed genes (300):
RNF123, YTHDF2P1, GSG1L, RP11-385M4.2, KB-1183D5.16, RP11-874G11.1, MAF, AC129492.1, RPS19P6, NAA11, CD247, LL22NC03-22A12.12, AC006466.5, ABHD17AP5, USF1P1, GOLGA6L7, MPC1L, ANKRD24, PPP2R3B, CA15P2, IL17REL, CD2, SF3A1, IGBP1P1, DRC5,
OR7E39P, RP1-203P18.1, ASAH2B, IGLV2-18, IGLV2-33, AC006499.2, ZGPAT, RPL29P11, KCNJ4, ONECUT1, TMEM121, RP11-357G3.1, IGLV10-67, CBLN3, KDM2B, SAMD11P1, BRWD3, IGLV4-60, MAPK14, PPARGC1B, CLEC4GP1, FIS1, PPIE, C1DP3, KRTAP10-8,
PTCHD1, WIPF1, ZNF296, HNRNPA1P76, PPP6R1, NUBP2, IGLV10-54, TBC1D10C, AMER1, TCIRG1, OR52P1, E2F6P2, CALHM2, FOXB2, ANP32AP1, CATIP, PLA2G6, CAPN15, CREBBP, ACTG1P11, ACTG1P2, KMT5AP1, CAPN5, DAGLA, RP1-102E24.6,
PALM3, DND1P1, FGD2, HECA, RP1-37E16.12, RASL12, RAD9A, REXO1L12P, ZBTB45P1, DOCK8-AS1, PPP2R2D, CTD-2616J11.11, AC108039.3, NMUR1, AKR1D1P1, RP11-234A1.1, RP11-686G8.1, FOXD4L6, GAL3ST4, ZNF316, SYMPK, CYGB, RBM14-RBM4, PRAMENP, CERCAM,
FAM50B, TRBV18, MGAT3, PLAC9, CCDC88C, SIT1, MOCS3, NCKAP5L, RP11-571F15.3, DLGAP4, PTGDR, AC092718.1, ARID5A, PTMS, NCOR2, PPFIBP2, LPAR5, RAB42P1, DLL1, HSPA12B, RP11-399F4.1, RARA, PPARD, AC009065.1, SCAP,
TRIM62, YJU2, JMJD7-PLA2G4B, ZMIZ1, HRH2, FAM151A, IGHV3-22, LHPP, FCER2, TPCN2, DAPK2, FBXO46, SART1, RP11-566K19.9, FAM163A, TCL1A, FTLP10, PLA2G7, PARP12, TRGV9, WDFY2, SETD1B, SHH, NCKIPSD, AKAP13,
HIC1, ST8SIA3, TNK2, IGKV1D-12, RP11-261C10.7, FAM186B, RP11-534I8.1, TMEM74B, HSPB9, APBA2, SLC26A8, POLR2J4, MAP3K11, TRADD, RNASE10, CTD-2542C24.2, AC000077.2, ZKSCAN7, PASK, RP11-820K3.2, ENDOV, IL40, FAM234A, CD99L2, KCNJ12,
RP11-529H20.3, SLC35E1P1, CHAF1A, INKA2, RP11-109P14.2, CENPB, FAM193A, AIP, TRIM56, CD248, KCNA2, CCDC120, ACP7, CEACAMP11, RP11-164C12.1, CLCN2, SH3TC1, IDUA, ALDH3B2, WDR86, LMAN1L, ANKRD13D, NOTO, ARL2BPP3, LTO1,
UNC93B6, DUX4L34, C6orf132, AMZ2P1, C5AR2, C22orf15, DTX2P1, TRIM26, DDX41, PROSER3, MAPK8IP2, TMEM201, RP11-1166P10.6, TSPY5P, NLK, RP11-30M20.1, GRK2, SLC25A1P3, GRIN1, METRNL, MBD6, STRC, SLC25A44, SPTBN2, ACTL10,
EIF4BP8, OR11Q1P, CCNB3P1, BATF2, CTRB2, NEU2, MICOS10-NBL1, RP11-440I14.4, ARHGAP27, SPMIP9, HHIPL1, CCDC142, RP11-12M9.3, IGSF21, CARD9, RP11-349A22.2, RP11-545A16.3, ABCD1P4, SPOPL, NAB2, DNM1P30, AC125238.3, IPPKP1, MICALL2, AC017104.4,
RP11-640N20.6, OPN1MW, SIPA1, OR5L1, TSGA10IP, CLEC11A, TMIE, RP1-20N18.4, PES1P1, ASS1P4, AC090958.1, AC079781.8, RP11-74E24.2, OR8A2P, RPL19P20, IL12RB1, RABEPKP1, BRICD5, RPS4XP4, RP11-497J7.2, RP11-475I24.7, IGF2, TRBV20-1, RP11-96L14.8, RP11-347C12.3,
OR4K3, GS1-388B5.4, PACS2, PSMC1P6, RP11-528A10.1, ATG101, SOST, MINK1, BCAT2, ANKRD54P1, FBLN2, ZNF793, IQSEC3, RCC2P5, PPP1R26P4, MTCYBP11, TCHH, TUBBP6, RPL26P19, KCNK16, ATP5MC1P5, NRROS, PSKH1, MTCO1P54, RP11-345J4.3
